Organism: Mus musculus
Source: MSigDB 2026.2.Mm, Mammalian Phenotype Ontology

Members (12):
Axin1, Bmal1, Bmp4, Cacna1s, Dmrt2, Flnb, Myf5, Ndc1, Nrarp, Slc35a3, T, Wbp11

Gene set: MP_THORACIC_VERTEBRAL_FUSION
the union of one or more thoracic vertebrae into a single structure
Exact source: MP:0004623
